LINC01040
Homo sapiens, Enrichr library lncHUB lncRNA Co-Expression

Set type: genes whose expression correlates most with the named gene across public RNA-seq samples
Resource: https://amp.pharm.mssm.edu/lnchub/

Genes (100):
CLDN6, ZNF341, CSAG2, SLITRK3, TEX13C, IFNGR2, FCGR2B, LILRB4, EFNA1, MRPL9, RCC1, EFHC2, CXCL17, CLPSL2, GULP1, OR8G5, ESYT2, PIP5K1A, UBE2Q1, ANKRD45, PIWIL3, STN1, SNAPIN, PXDC1, DUSP23,
HOXB4, CCDC169-SOHLH2, ICAM4, IDO1, PNKD, CSAG3, GRAMD2A, ZDHHC7, SC5D, FCGR1A, CP, BOLA1, RAB33B, TUBA3C, NPC1, ERV3-1, C6orf52, SOHLH2, ACTB, TIGD2, RAB12, FOXJ1, KPNA7, SLC38A9, SUN3,
CD74, TRNAU1AP, SLC25A19, FCGR1BP, SP8, SLC50A1, SPATA45, CENPBD1P, CSAG1, ADK, PON2, RHEB, NECAB3, CBY2, BLVRA, C4orf33, HAUS4, KLHL5, XAGE2, CSF1, BEST1, MEX3D, GPAT2, ACKR2, GALR2,
MCIDAS, FAM133A, HPS3, FCGR3A, C7orf57, GRN, SAGE1, CRTC2, DRC10, TDRKH, USP10, CPXM2, RTL8A, SRD5A3, ANP32E, EPB41L5, WDR45B, SLC39A1, GPR84, RLN3, CLEC5A, ARL11, TSKU, MTX1, CCDC177
